Organism: Homo sapiens
Source: Harmonizome dataset DGIdb Drug Targets 2026
Set type: drug
Association: protein-drug associations by data aggregation and curation
Measurement: association by data aggregation

Genes (9):
KLF5, ATP1A1, STAT3, SMAD3, ATAD5, IDH1, GMNN, NFE2L2, AR

Set: OUABAIN
Link: https://dgidb.org/results?searchType=drug&searchTerms=OUABAIN
